Organism: Mus musculus
Source: Gene Ontology annotations
Aspect: cellular component
Evidence codes: IDA direct assay; IEA electronic annotation; ISO sequence orthology; ISS sequence or structural similarity

Genes annotated directly (2):
- Tppp (tubulin polymerization promoting protein): located in, ISS; ISO; IEA
- Zdhhc17 (zinc finger, DHHC domain containing 17): is active in, IDA (part of cerebral cortex) PMID:15603740

Genes annotated directly: located in, ISS; ISO (5):
- Myo18a (myosin XVIIIA)
- Tm9sf2 (transmembrane 9 superfamily member 2)
- Lrp1 (low density lipoprotein receptor-related protein 1)
- Glg1
- Fam234b (family with sequence similarity 234, member B)

Genes annotated directly: is active in, ISO (4):
- Lman1 (lectin, mannose-binding, 1)
- Mapk10 (mitogen-activated protein kinase 10)
- Tgoln1 (trans-golgi network protein)
- Tgoln2 (trans-golgi network protein 2)

GO term: postsynaptic Golgi apparatus
The network of the Golgi apparatus structures located within the postsynapse.
Identifier: GO:0150051
Parent terms: is a Golgi apparatus; part of postsynapse
